MP_ABNORMAL_TESTIS_INTERSTITIAL_TISSUE_MORPHOLOGY
Mus musculus, MSigDB 2026.2.Mm, Mammalian Phenotype Ontology

any structural anomaly of the delicate connective tissue stroma that separates the seminiferous tubules and contains clusters of endocrine Leydig cells which secrete testosterone

Exact source: MP:0011416

Members (81):
Fam20c, Acsbg1, Rfx2, Sgpl1, H3f4, Nf1, Men1, Six5, Aspm, Tsc22d3, Nr5a1, Tubb4b, Egr1, Cdkn2c, Ppt2, Wwox, Acox1, Bdkrb2, Fgf9, Gnrh1, Mast4, Nhlh2, Ptdss2, E2f1, Bcs1l,
Kiss1r, Mettl13, Fanca, Ddx25, Fancg, Amhr2, Map7, Clcn2, Ins2, Ddr2, Lhcgr, Pot1a, Mad2l2, Wdr11, Egr4, Xpa, Nkx2-1, Nr0b1, Pik3cb, Bmi1, Bmp8b, Bcl2l2, Trim37, Star, Plekha1,
Sh2b1, Prl3c1, Prokr2, Ar, Pepd, Upk1a, Zbtb16, Gata4, Rnf168, E2f6, Kif18a, Ing2, Taf4b, Hsd17b3, Amh, Sult1e1, Cyp19a1, Kit, Dhh, Cnot7, Kitl, Arx, Abca1, Lhb, Safb,
Sirt1, Cdk4, Patz1, Fancm, Gnrhr, Hhat
